# organ growth

Organism: Rattus norvegicus
Source: Gene Ontology annotations
Aspect: biological process
Evidence codes: IEA electronic annotation; ISO sequence orthology; ISS sequence or structural similarity

The increase in size or mass of an organ. Organs are commonly observed as visibly distinct structures, but may also exist as loosely associated clusters of cells that function together as to perform a specific function.

Genes annotated directly (6):
- Cldn18 (claudin 18): involved in, IEA; ISO
- Csf1r (colony stimulating factor 1 receptor): involved in, IEA
- Dll1 (delta like canonical Notch ligand 1): involved in, ISS; ISO
- Ier3ip1 (immediate early response 3 interacting protein 1): involved in, ISS
- Kit (KIT proto-oncogene receptor tyrosine kinase): involved in, IEA
- Yap1 (Yes1 associated transcriptional regulator): involved in, ISS; ISO

Genes annotated directly: acts upstream of or within, ISO (14):
- Ptpn11 (protein tyrosine phosphatase, non-receptor type 11)
- Acvr2b (activin A receptor type 2B)
- Smad2 (SMAD family member 2)
- Ly6e (lymphocyte antigen 6 family member E)
- Lmx1b (LIM homeobox transcription factor 1 beta)
- Gje1 (gap junction protein, epsilon 1)
- Plag1 (PLAG1 zinc finger)
- Bcl2 (BCL2, apoptosis regulator)
- Fgf10 (fibroblast growth factor 10)
- Fgfr2 (fibroblast growth factor receptor 2)
- Adra1b (adrenoceptor alpha 1B)
- Ehmt2 (euchromatic histone lysine methyltransferase 2)
- Adra1a (adrenoceptor alpha 1A)
- Map7 (microtubule-associated protein 7)

Further genes annotated to more specific terms (112):
Mesp1, Psapl1, Pdgfrb, Nppc, Sox9, Fes, Cer1, Foxc1, Lepr, Ext1, Rarb, Adprhl1, Foxc2, Tgfb2, Myl2, Rarg, Shh, Tmem38b, Atf2, Map2k4, Smad1, Ar, Fosl2, Tlr4, Agt,
Arid2, Camk2d, Abl1, Mir24-1, Esr1, Rxrb, Notch1, Pten, Igf1, Meis1, Poc1a, Matn1, Stc1, Myocd, Prlr, Tgfbr3, Mir208a, Kdr, Gsk3b, Ift80, Mir195, Nppb, Ctdspl2, Ccm2l, Prkg1,
Ahr, Spry2, Ski, Bnc2, Mir21, Cst5, Gata4, Comp, Ecm1, Evc, Ostn, Abcg2, S1pr1, Gusb, Tgfbr2, Npr2, Sirt6, Bmp10, Rspo2, Ifitm5, Mir214, Rln1, Col27a1, Mir23a, Ang2,
Mmp13, Dipk2a, Rara, Col9a1, Nppa, Zmpste24, Mir24-2, Rxra, Smpd3, Thbs1, Cyp19a1, Nkx2-5, Tsku, Ggcx, Tenm4, Fgf7, Msx2, Fbln5, Mir223, Prkar1a, Sorbs2, Akap13, Agtr2, Pdlim5, Col2a1,
Heg1, Ube3a, Ttn, Lep, Pdgfra, Mir23b, Mir199a2, Kras, Psap, Thbs3, Ddr2, Enpp1

Identifier: GO:0035265
Parent terms: is a multicellular organismal process; is a developmental growth
Child terms with annotated genes: heart growth (56); lung growth (8); prostate gland growth (14); bone growth (42)
